Organism: Homo sapiens
Source: ChEA3 tissue library, adipose
Content: genes co-expressed with the factor in samples of this tissue

Co-expressed genes (300):
SOX21, CRYBG2, ALOXE3, KRT17P2, ALOX12B, KRT15, MYL3, ASB10, KRT17P1, KLK13, LCE1E, LCE4A, ABCA12, APOBEC2, MYH4, KRT74, CYP2A7, KRT76, ACTG1P12, LCE5A, KRT8P11, LCE2B, RP1-43O17.1, LCE2D, LCE1D,
LCE1A, RP1-52J10.9, LORICRIN, LCE1B, LCE1C, KRT13, SERPINB12, LCE1F, LIPK, CTD-2643K12.1, KRT75, KRT8P40, RP11-342M1.6, GRHL3, KRT6B, MYH8, MYH13, KRT73, KRT78, KRT4, RP11-12M9.3, KRT8P13, KRT32, HNRNPA1P51, RP11-120B7.1,
CSRP3, MYH6, CNFN, OTOP3, AC006026.9, KRT17P3, GJA6P, TNNC2, AC087499.5, XKRX, RP11-397E7.2, SULT1D1P, NECTIN4, PPIAP31, SERPINB5, AC010894.4, RP11-142L4.2, ATP2A1, NPM1P50, RP11-220H4.6, RP11-697E2.7, ITGB1BP2, SFN, VSIG8, MYH7,
GSTA5, RP11-96J19.1, RP11-37J13.1, DHRS7C, SOX1, DSC1, PPP1R3A, KRT2, KRT19, CAPNS2, RP11-555H23.1, TNNI3, RP11-352B15.5, RP11-716A19.3, AC005077.7, HMGB3P27, KRT27, IMPDH1P4, PSAT1P2, MYH1, RP11-959F10.5, POF1B, ACTA1, RP11-747H12.4, DNAJC8P1,
RP11-744H18.1, MYL7, RP11-190A12.7, EFL1P1, CERS3, CHCHD3P3, CH17-125A10.1, RP11-361M4.1, RP11-561N12.1, TNNI2, DPP3P1, BPIFC, VDAC1P3, FARSBP1, FDPSP1, RP11-12M9.4, NR2E1, CHCHD3P1, CKM, HMGB3P13, SOX14, RP11-758G22.1, RCC2P4, WIF1, COX11P1,
ARL4AP1, RP11-215G15.4, CASQ1, RP4-654C18.1, GAPDHP44, RPS7P11, AP000593.5, KRT89P, RP11-467N20.7, CACYBPP2, MYH2, SOX2, SLC8A2, RP3-352A20.1, RP1-144F13.4, FABP3P2, ACTN3, LMOD2, KCNMB2, ZEB2P1, RP11-411B10.5, CTB-23I7.2, HSPE1P6, CTD-2544L4.1, DPP3P2,
CYCSP1, CKAP2P1, RP11-109P14.2, RP6-99M1.1, NPM1P37, PPP1R12BP1, PPIAP11, RPS4XP20, DSG1, RP11-293D9.2, FNDC9, RPL31P35, GAPDHP65, AP000619.6, AMPD1, RP11-267D19.2, RAD17P1, SDHDP2, GAS2L1P2, ALDOAP1, KASH5, NDUFB9P2, BUB1B-PAK6, PRMT1P1, RP13-313G19.2,
VDAC1P2, RP11-516A11.1, RPL15P1, GAPDHP63, PRR13P4, THUMPD3P1, AC005014.5, RP5-1053E7.3, CYCSP38, RP11-92K2.2, RP1-261D10.1, IGFBP1, RP11-672L10.5, PVALB, ALDOAP2, RP1-101G11.2, BMI1P1, GOT2P3, RP11-12P19.2, PES1P2, IGBP1P3, CTAGE12P, UBE2D3P2, RP11-524L6.2, DNAJB1P1,
RPL23AP48, GAPDHP51, RP3-507I15.1, SERPINB11, TGM3, EEF1A1P24, COPS5P1, ZFYVE9P2, MTCO1P24, CTB-52I2.4, TNRC18P2, RAB1C, RP11-30K9.7, KRT8P20, NMD3P1, RP11-35N6.6, KRT18P33, DNAJC19P9, RP3-426I6.2, API5P1, SLC6A10P, DNAH3, GAPDHP41, SDR9C7, COX6CP16,
RP11-44N17.1, GAPDHP37, CTD-2561J22.1, GMFBP1, C1DP2, FOXN3P1, CTD-2302E22.5, ABCD1P5, KRT16, VDAC1P11, AC092569.2, EEF1A1P12, SPAG6, ZFAND6P1, NUTF2P7, ACTG1P10, DRC7, PA2G4P1, UBE2NL, TLK1P1, CTXN3, TMPRSS13, RP11-322A17.1, AC011242.5, NAP1L1P2,
AC105402.3, UNC79, IPPKP1, SMARCE1P1, RP4-570O12.2, OR7E162P, OTOP2, PKMP1, VDAC1P5, PAICSP2, GK2, TP63, EVPL, NPM1P49, COL17A1, ANP32BP3, PAX9, RP11-438O11.1, PCNPP3, RP11-434I12.5, CTD-2538A21.1, RP3-514P16.1, AP000620.1, HSPD1P2, RP11-42D20.1,
PHOX2B, PARP1P1, GAPDHP29, CTA-714B7.4, RP11-388B24.4, MYOZ1, RP13-93L13.2, RP11-344H11.5, FAF2P1, AC016772.4, RP11-274J2.1, HSPD1P5, AFG3L2P1, GAPDHP60, EEF1A1P16, AC104651.2, POLD2P1, RP11-109P14.8, RP11-718B12.1, AC090945.1, NKPD1, ARHGAP42P1, IPO7P2, IMMTP1, AC092573.2

Transcription factor: BARX2 (BARX homeobox 2)
